# MET (MET proto-oncogene, receptor tyrosine kinase)

Organism: Homo sapiens
Source: KEA3, Cheng.KSIN library
Content: kinase-substrate interactions compiled by Cheng and colleagues

Substrates (9):
- ABI2 (abl interactor 2)
- CTTN (cortactin)
- GAB1 (GRB2 associated binding protein 1)
- MTA1 (metastasis associated 1)
- NFATC4 (nuclear factor of activated T cells 4)
- PRKACA (protein kinase cAMP-activated catalytic subunit alpha)
- PTK2 (protein tyrosine kinase 2)
- SHC1 (SHC adaptor protein 1)
- UBE2L3 (ubiquitin conjugating enzyme E2 L3)
